Structure: heart ventricle (part 2 of 3)
Species: Mus musculus
Database: Alliance of Genome Resources curated wild-type expression
Identifier: EMAPA:17331
Parent terms: part of heart
Child terms with annotated genes: bulbar ridge (3); interventricular septum (99); interventricular groove (7); heart left ventricle (176); heart right ventricle (158); trabeculae carneae (20); ventricle endocardial lining (60); ventricle cardiac muscle (231); chordae tendinae (8); heart ventricle wall (14); heart ventricle papillary muscle (2); ventricle compact myocardium (3)
Aspect: anatomical structure

Genes expressed here, continued:
- Gbp2: (TS22, RNA in situ) PMID:14681479
- Art5: (TS22, RNA in situ) PMID:14681479
- Isl1: (TS20, immunohistochemistry) PMID:15703750; (TS26, immunohistochemistry) PMID:15703750
- Adgre5: (TS28, knock-in reporter)
- Nkx2-1: (TS22, RNA in situ) PMID:14681479
- Gsta4: (TS22, RNA in situ) PMID:14681479; (TS23, RNA in situ) PMID:21267068
- Tbk1: (TS22, RNA in situ) PMID:14681479
- Pde7a: (TS22, RNA in situ) PMID:14681479
- Nfix: (TS22, RNA in situ) PMID:14681479
- Gucy1a1: (TS22, RNA in situ) PMID:14681479
- Tnni2: (TS20, RT-PCR) PMID:23369715
- Slc19a1: (TS22, RNA in situ) PMID:12466854
- Dusp5: (TS23, RNA in situ) PMID:21267068
- Acta2: (TS21, immunohistochemistry) PMID:24425002; (TS24, immunohistochemistry) PMID:24425002; 2 more
- Bckdha: (TS22, RNA in situ) PMID:14681479
- Gcat: (TS22, RNA in situ) PMID:14681479
- Rbm4: (TS22, RNA in situ) PMID:14681479
- Cdk4: (TS22, RNA in situ) PMID:14681479
- Dyrk1a: (TS22, RNA in situ) PMID:12466854
- Corin: (TS20, RNA in situ) PMID:10329693
- Esrra: (TS23, RT-PCR) PMID:34029594; (TS21, RNA in situ) PMID:9256346; 7 more
- Gm5420: (TS23, RNA in situ) PMID:21267068
- Neurog1: (TS22, RNA in situ) PMID:17953485
- Fgf10: (TS22, RNA in situ) PMID:14681479
- Map2k3: (TS22, RNA in situ) PMID:14681479
- Plau: (TS22, RNA in situ) PMID:14681479
- Cdh13: (TS22, RNA in situ) PMID:17953485; (TS22, RNA in situ) PMID:14681479
- Ccl2: (TS23, RNA in situ) PMID:21267068
- Prkca: (TS22, RNA in situ) PMID:14681479; (TS26, western) PMID:11668067; 2 more
- Bcat2 (branched chain aminotransferase 2, mitochondrial): (TS22, RNA in situ) PMID:14681479
- Manba: (TS22, RNA in situ) PMID:14681479
- Gjc1: (TS20, RNA in situ) PMID:10381888; (TS22, RNA in situ) PMID:10381888; 2 more
- Or8b9 (olfactory receptor family 8 subfamily B member 9): (TS23, RNA in situ) PMID:21267068
- Pura: (TS22, RNA in situ) PMID:14681479
- Ndufb3: (TS22, RNA in situ) PMID:14681479
- Plxnc1: (TS22, RNA in situ) PMID:14681479; (TS22, RNA in situ) PMID:17953485
- Ca15: (TS22, RNA in situ) PMID:14681479
- Atp1b3: (TS22, RNA in situ) PMID:14681479
- Ddc: (TS22, RNA in situ) PMID:14681479
- Prkcd: (TS28, western) PMID:11668067; (TS26, western) PMID:11668067; 1 more
- Ptk2: (TS23, RNA in situ) PMID:21267068
- Prkd3: (TS20, immunohistochemistry) PMID:18439271
- Gpnmb: (TS23, RNA in situ) PMID:21267068
- Arx (aristaless related homeobox): (TS23, RNA in situ) PMID:21267068
- Aire: (TS22, RNA in situ) PMID:12466854; (TS22, RNA in situ) PMID:14681479
- Gls (glutaminase): (TS22, RNA in situ) PMID:14681479
- Hand2: (TS19, RT-PCR) PMID:36620995; (TS28, RT-PCR) PMID:27783597; 1 more
- Cmas: (TS22, RNA in situ) PMID:14681479
- Nr0b1: (TS22, RNA in situ) PMID:14681479
- Hsd17b10: (TS22, RNA in situ) PMID:14681479
- Vegfa: (TS22, knock-in reporter) PMID:10433823; (TS20, knock-in reporter) PMID:10952892
- Tenm3: (TS22, RNA in situ) PMID:14681479
- Ctps1: (TS22, RNA in situ) PMID:14681479
- Fzd4: (TS22, RNA in situ) PMID:14681479
- Hsd3b8 (hydroxy-delta-5-steroid dehydrogenase, 3 beta- and steroid delta-isomerase 8): (TS22, RNA in situ) PMID:14681479
- Atp2a2: (TS28, RT-PCR) PMID:25640239; (TS28, RT-PCR) PMID:16985003; 2 more
- Pfkm: (TS22, RNA in situ) PMID:14681479
- Rbp1: (TS20, RNA in situ) PMID:15765518
- Tgm2: (TS22, RNA in situ) PMID:14681479; (TS23, RNA in situ) PMID:21267068
- Wnt9b: (TS22, RNA in situ) PMID:14681479
- Cfap126: (TS23, RNA in situ) PMID:21267068
- Nfe2l2: (TS22, RNA in situ) PMID:14681479
- Plcb3: (TS22, RNA in situ) PMID:14681479
- Chst2 (carbohydrate sulfotransferase 2): (TS22, RNA in situ) PMID:14681479
- Mmp2: (TS22, immunohistochemistry) PMID:17412577
- Kcnj15: (TS22, RNA in situ) PMID:14681479
- Rpn2: (TS22, RNA in situ) PMID:14681479
- Kcnj12: (TS25, RT-PCR) PMID:20798526
- Il10rb: (TS22, RNA in situ) PMID:14681479; (TS22, RNA in situ) PMID:12466854
- Dlx2 (distal-less homeobox 2): (TS22, RNA in situ) PMID:14681479
- Mageh1: (TS22, RNA in situ) PMID:14681479
- Etfa (electron transferring flavoprotein, alpha polypeptide): (TS22, RNA in situ) PMID:14681479
- Axl: (TS28, knock-in reporter)
- Anxa9: (TS23, RNA in situ) PMID:21267068
- Dll4: (TS23, knock-in reporter) PMID:15923152
- Mgst3: (TS22, RNA in situ) PMID:14681479
- Lyve1: (TS23, immunohistochemistry) PMID:19938109; (TS23, immunohistochemistry) PMID:31112709; 2 more
- Uqcrc1: (TS22, RNA in situ) PMID:14681479
- Gsto2: (TS22, RNA in situ) PMID:14681479
- Thbs4 (thrombospondin 4): (TS28, knock-in reporter)
- Lss: (TS22, RNA in situ) PMID:14681479; (TS22, RNA in situ) PMID:12466854
- Hcn3: (TS28, RT-PCR) PMID:29107716
- Lancl1: (TS22, RNA in situ) PMID:14681479
- Fth1 (ferritin heavy polypeptide 1): (TS22, RNA in situ) PMID:14681479
- Ociad1: (TS19, immunohistochemistry) PMID:12889067
- Cmya5: (TS20, RNA in situ) PMID:16407236; (TS23, RNA in situ) PMID:16407236
- Myh6: (TS27, RT-PCR) PMID:23715556; (TS27, RT-PCR) PMID:28806941; 12 more
- Mov10l1: (TS28, northern) PMID:12754203
- Mhrt: (TS28, RNA in situ) PMID:25119045; (TS28, northern) PMID:25119045; 1 more
- Slc25a35: (TS23, RNA in situ) PMID:21267068
- Bag4: (TS23, RNA in situ) PMID:21267068
- Col6a2: (TS22, RNA in situ) PMID:12466854
- Acadl: (TS23, RNA in situ) PMID:21267068; (TS22, RNA in situ) PMID:14681479
- Map4k3: (TS22, RNA in situ) PMID:14681479
- Sem1: (TS22, RNA in situ) PMID:14681479
- Fgf11: (TS22, RNA in situ) PMID:14681479
- Cadps: (TS28, RT-PCR) PMID:17984325
- Cfl1: (TS21, northern) PMID:10813634; (TS27, northern) PMID:10813634; 2 more
- Slc2a1: (TS20, immunohistochemistry) PMID:35237793
- Col18a1: (TS22, RNA in situ) PMID:14681479
- Ndufv3: (TS22, RNA in situ) PMID:12466854
- Nat2 (N-acetyltransferase 2 (arylamine N-acetyltransferase)): (TS20, knock-in reporter) PMID:12815365
- Ndel1: (TS22, RNA in situ) PMID:14681479
- Nek7 (NIMA (never in mitosis gene a)-related expressed kinase 7): (TS22, RNA in situ) PMID:14681479
- Spcs1: (TS22, RNA in situ) PMID:14681479
- Pdhb: (TS22, RNA in situ) PMID:14681479
- Urb1 (URB1 ribosome biogenesis 1 homolog (S. cerevisiae)): (TS22, RNA in situ) PMID:12466854
- Perm1: (TS21, western) PMID:34029594; (TS27, RT-PCR) PMID:34029594; 10 more
- Ube4b: (TS22, RNA in situ) PMID:14681479
- Myl9: (TS23, RNA in situ) PMID:21267068; (TS20, RT-PCR) PMID:23369715
- Syt1: (TS22, RNA in situ) PMID:14681479
- Ankrd1: (TS28, RNA in situ) PMID:9382869
- Hnrnpdl: (TS22, RNA in situ) PMID:14681479
- Amz2: (TS23, RNA in situ) PMID:21267068
- Cdk13: (TS28, knock-in reporter) PMID:31440507
- Popdc2: (TS23, RNA in situ) PMID:21267068
- Lap3: (TS22, RNA in situ) PMID:14681479
- Nfya: (TS22, RT-PCR) PMID:37972593; (TS24, RT-PCR) PMID:37972593; 4 more
- Gabrb1: (TS22, RNA in situ) PMID:17953485; (TS22, RNA in situ) PMID:14681479
- Notch3: (TS22, RNA in situ) PMID:14681479
- Scn7a: (TS27, RT-PCR) PMID:16985003; (TS25, RT-PCR) PMID:16985003; 1 more
- Ldhc: (TS22, RNA in situ) PMID:14681479
- Slc9a6: (TS28, knock-in reporter)
- Mthfr (methylenetetrahydrofolate reductase): (TS22, RNA in situ) PMID:14681479
- Ezr (ezrin): (TS23, RNA in situ) PMID:21267068; (TS22, RNA in situ) PMID:14681479
- Arid1b: (TS22, RNA in situ) PMID:14681479
- Tspyl2: (TS19, immunohistochemistry) PMID:12619135
- Cdkn1a: (TS20, western) PMID:24380855; (TS26, western) PMID:24380855; 5 more
- Pde2a: (TS22, RNA in situ) PMID:14681479
- Lef1: (TS22, RNA in situ) PMID:14681479
- Spire2: (TS23, RNA in situ) PMID:21267068
- Dusp10: (TS22, RNA in situ) PMID:14681479
- Ank1: (TS28, RNA in situ) PMID:20142475
- Map3k7cl: (TS22, RNA in situ) PMID:14681479
- Psat1: (TS22, RNA in situ) PMID:14681479
- Cav3: (TS28, RT-PCR) PMID:23715556; (TS27, RT-PCR) PMID:23715556
- Nr1d2: (TS22, RNA in situ) PMID:14681479
- Calm2: (TS22, RNA in situ) PMID:14681479
- Hdac9: (TS22, RNA in situ) PMID:11390982; (TS20, RNA in situ) PMID:11390982
- Thrsp: (TS22, RNA in situ) PMID:14681479
- Cacna1c: (TS25, RT-PCR) PMID:16985003; (TS28, RT-PCR) PMID:16985003; 4 more
- Cox4i1: (TS22, RNA in situ) PMID:14681479
- Agpat3: (TS22, RNA in situ) PMID:12466854
- Arhgap5: (TS22, RNA in situ) PMID:17953485; (TS22, RNA in situ) PMID:14681479
- Trpm2: (TS22, RNA in situ) PMID:12466854
- Gucy1b1: (TS22, RNA in situ) PMID:14681479; (TS23, RNA in situ) PMID:21267068
- Myl3: (TS23, RNA in situ) PMID:21267068; (TS19, RNA in situ) PMID:1429837; 1 more
- Scn5a (sodium channel, voltage-gated, type V, alpha): (TS28, RT-PCR) PMID:29107716; (TS28, RT-PCR) PMID:16985003; 2 more
- Pecam1: (TS23, immunohistochemistry) PMID:18729229; (TS22, immunohistochemistry) PMID:18508041; 1 more
- Nrip1: (TS22, RNA in situ) PMID:14681479
- Tgfb1i1: (TS24, RNA in situ) PMID:11437454
- Galnt1: (TS22, RNA in situ) PMID:14681479
- Zfand5: (TS22, RNA in situ) PMID:14681479
- Hsd3b9 (hydroxy-delta-5-steroid dehydrogenase, 3 beta- and steroid delta-isomerase 9): (TS22, RNA in situ) PMID:14681479
- Bckdhb: (TS22, RNA in situ) PMID:14681479
- Abracl: (TS22, RNA in situ) PMID:14681479
- Efna3: (TS22, RNA in situ) PMID:14681479
- Cacnb2: (TS25, RT-PCR) PMID:16985003; (TS28, RT-PCR) PMID:29107716; 2 more
- Idh2: (TS22, RNA in situ) PMID:14681479
- Cdo1: (TS22, RNA in situ) PMID:14681479
- Clec1a (C-type lectin domain family 1, member a): (TS23, RNA in situ) PMID:21267068
- Cpz: (TS22, RNA in situ) PMID:14681479
- Nrk: (TS22, RNA in situ) PMID:14681479
- Ap2b1 (adaptor-related protein complex 2, beta 1 subunit): (TS22, RNA in situ) PMID:14681479
- Adgrb2: (TS28, knock-in reporter)
- Lox: (TS22, RNA in situ) PMID:14681479
- Clcn4: (TS25, RT-PCR) PMID:16985003; (TS27, RT-PCR) PMID:16985003; 1 more
- Acly: (TS21, RT-PCR) PMID:26586428; (TS22, RNA in situ) PMID:14681479
- Cdh20 (cadherin 20): (TS22, RNA in situ) PMID:14681479
- Psap: (TS22, RNA in situ) PMID:14681479
- Rest: (TS28, RT-PCR) PMID:14633990; (TS21, RT-PCR) PMID:14633990
- Ptpn2: (TS23, RNA in situ) PMID:21267068
- Gad2: (TS22, RNA in situ) PMID:17953485; (TS22, RNA in situ) PMID:14681479; 1 more
- Mgat2: (TS22, RNA in situ) PMID:14681479
- Cpt1c (carnitine palmitoyltransferase 1c): (TS22, RNA in situ) PMID:14681479
- Gata4: (TS25, RNA in situ) PMID:8455608; (TS27, immunohistochemistry) PMID:22923619; 6 more
- Ccn2: (TS22, RNA in situ) PMID:15376321; (TS23, RNA in situ) PMID:21267068; 2 more
- Mthfd1l: (TS22, RNA in situ) PMID:14681479
- Cacna1g: (TS25, RT-PCR) PMID:16985003; (TS28, RT-PCR) PMID:14988077; 4 more
- Spint2: (TS23, RNA in situ) PMID:21267068
- Kcnj11: (TS28, RT-PCR) PMID:16985003; (TS25, RT-PCR) PMID:16985003; 1 more
- Mthfd2 (methylenetetrahydrofolate dehydrogenase (NAD+ dependent), methenyltetrahydrofolate cyclohydrolase): (TS22, RNA in situ) PMID:14681479
- Gabre: (TS22, RNA in situ) PMID:14681479
- Ddx5: (TS22, RNA in situ) PMID:14681479
- Ivns1abp: (TS23, RNA in situ) PMID:21267068
- Tpcn2: (TS28, RT-PCR) PMID:19557428
- Mmrn1: (TS27, RT-PCR) PMID:14996434; (TS28, RT-PCR) PMID:14996434
- Gdi2: (TS22, RNA in situ) PMID:14681479
- Cryab: (TS19, RNA in situ) PMID:8989522; (TS23, western) PMID:31573406; 6 more
- Ggps1 (geranylgeranyl diphosphate synthase 1): (TS26, immunohistochemistry) PMID:29444209; (TS20, immunohistochemistry) PMID:29444209; 3 more
- Cdk14: (TS22, RNA in situ) PMID:14681479
- Pklr: (TS22, RNA in situ) PMID:14681479
- Plp1: (TS22, RNA in situ) PMID:14681479
- Inmt: (TS22, RNA in situ) PMID:14681479
- Afap1l1: (TS23, RNA in situ) PMID:21267068
- Prrc2c: (TS28, RT-PCR) PMID:34092116
- Tnfrsf18 (tumor necrosis factor receptor superfamily, member 18): (TS23, RNA in situ) PMID:21267068
- Mrln: (TS28, RT-PCR) PMID:25640239
- Camk2g: (TS22, RNA in situ) PMID:14681479
- Pgk1: (TS22, RNA in situ) PMID:14681479
- Slc5a3 (solute carrier family 5 (inositol transporters), member 3): (TS22, RNA in situ) PMID:14681479
- Prkag1: (TS19, immunohistochemistry) PMID:22683324; (TS20, immunohistochemistry) PMID:22683324
- Mest: (TS23, RNA in situ) PMID:21267068
- Epc1: (TS28, western) PMID:17192267
- Hmgn1: (TS22, RNA in situ) PMID:12466854; (TS22, RNA in situ) PMID:14681479
- Pde4b: (TS22, RNA in situ) PMID:14681479
- Llgl1 (LLGL1 scribble cell polarity complex component): (TS22, RNA in situ) PMID:14681479
- Fgf14 (fibroblast growth factor 14): (TS22, RNA in situ) PMID:14681479; (TS22, RNA in situ) PMID:17953485
- Cacna1h: (TS25, RT-PCR) PMID:16985003; (TS26, RT-PCR) PMID:14988077; 3 more
- Ryk: (TS22, RNA in situ) PMID:14681479
- Clcn7: (TS25, RT-PCR) PMID:16985003; (TS28, RT-PCR) PMID:16985003; 1 more
- Hand2os1: (TS28, RT-PCR) PMID:27783597
- Or9m2: (TS23, RNA in situ) PMID:21267068
- Prdx1: (TS22, RNA in situ) PMID:14681479
- Prox1: (TS23, RNA in situ) PMID:21267068
- Agl: (TS22, RNA in situ) PMID:14681479
- Rrm2: (TS22, RNA in situ) PMID:14681479
- Sema6c: (TS28, knock-in reporter)
- Srpk1: (TS22, RNA in situ) PMID:14681479
- Bach1: (TS22, RNA in situ) PMID:14681479
- Chst15: (TS22, RNA in situ) PMID:14681479
- Scube2: (TS23, RNA in situ) PMID:21822616; (TS22, RNA in situ) PMID:21822616
- Pknox1: (TS22, RNA in situ) PMID:12466854
- Cracd: (TS28, RT-PCR) PMID:31234534; (TS20, RT-PCR) PMID:31234534; 1 more
- Ints14: (TS23, RNA in situ) PMID:21267068
- Kifc5b: (TS22, RNA in situ) PMID:14681479
- Sorbs2: (TS23, RNA in situ) PMID:21267068
- Lrig1: (TS22, RNA in situ) PMID:14681479
- Tmem168 (transmembrane protein 168): (TS23, RNA in situ) PMID:21267068
- Irx1: (TS23, RNA in situ) PMID:21267068; (TS22, RNA in situ) PMID:14681479
- Itpr2: (TS23, western) PMID:21737792; (TS28, western) PMID:21737792
- Fyn: (TS22, RNA in situ) PMID:14681479
- Smc4: (TS22, RNA in situ) PMID:14681479
- Apela: (TS19, RT-PCR) PMID:20153842; (TS21, RT-PCR) PMID:20153842
- Gata3: (TS22, RNA in situ) PMID:14681479
- Msrb3: (TS23, RNA in situ) PMID:21267068
- Zfpm1: (TS22, RNA in situ) PMID:14681479
- Dtna: (TS19, immunohistochemistry) PMID:15261837
- Myh7 (myosin, heavy polypeptide 7, cardiac muscle, beta): (TS22, RT-PCR) PMID:28806941; (TS24, RT-PCR) PMID:28806941; 9 more
- Klf13: (TS22, immunohistochemistry) PMID:17053787; (TS20, immunohistochemistry) PMID:17053787
- Prkd2: (TS22, RNA in situ) PMID:16377259
- Ppox: (TS22, RNA in situ) PMID:14681479
- Hsd3b6 (hydroxy-delta-5-steroid dehydrogenase, 3 beta- and steroid delta-isomerase 6): (TS22, RNA in situ) PMID:14681479
- Fgf1: (TS20, RNA in situ) PMID:15080504; (TS22, RNA in situ) PMID:14681479
- Mdk: (TS22, RNA in situ) PMID:14681479
- Sdha: (TS22, RNA in situ) PMID:14681479
- Bdnf: (TS22, RNA in situ) PMID:17953485
- Prnd: (TS23, RNA in situ) PMID:21267068
- C2cd2: (TS22, RNA in situ) PMID:12466854
- Sash3: (TS23, RNA in situ) PMID:21267068
- Cox7c: (TS22, RNA in situ) PMID:14681479
- Hsd3b7: (TS22, RNA in situ) PMID:14681479
- Ogdh: (TS22, RNA in situ) PMID:14681479
- Dkk4: (TS22, RNA in situ) PMID:14681479
- Mid2: (TS22, RNA in situ) PMID:14681479
- Gpr101: (TS22, RNA in situ) PMID:14681479
- Foxl1: (TS22, RNA in situ) PMID:14681479
- Slc38a7: (TS22, RNA in situ) PMID:14681479
- Tubb4a: (TS22, RNA in situ) PMID:14681479
- Syt11: (TS22, RNA in situ) PMID:14681479
- Ube3b: (TS22, RNA in situ) PMID:14681479
- Kif15: (TS22, RNA in situ) PMID:14681479
- Lamc1: (TS20, RNA in situ) PMID:8359228; (TS22, RNA in situ) PMID:14681479
- Phyh: (TS22, RNA in situ) PMID:14681479; (TS23, RNA in situ) PMID:21267068
- Fli1: (TS22, RNA in situ) PMID:12466854
- Tppp: (TS23, RNA in situ) PMID:21267068
- Calm3: (TS22, RNA in situ) PMID:14681479
- Ppargc1b: (TS27, RT-PCR) PMID:34029594; (TS21, RT-PCR) PMID:34029594; 5 more
- Etl4: (TS19, knock-in reporter) PMID:16204209
- Ppt1: (TS22, RNA in situ) PMID:14681479
- Rbpms2: (TS23, RNA in situ) PMID:21267068
- 9030622O22Rik: (TS22, RT-PCR) PMID:31678627; (TS27, RT-PCR) PMID:31678627; 4 more
- App: (TS22, RNA in situ) PMID:14681479; (TS22, RNA in situ) PMID:12466854
- Lhx4 (LIM homeobox protein 4): (TS22, RNA in situ) PMID:14681479
- Map1lc3a: (TS19, RNA in situ) PMID:18069693
- Nkx2-5: (TS20, immunohistochemistry) PMID:9621431; (TS21, RT-PCR) PMID:19084512
- Atf3 (activating transcription factor 3): (TS23, RNA in situ) PMID:21267068
- Lmbr1l: (TS28, knock-in reporter)
- Suclg1: (TS22, RNA in situ) PMID:14681479
- Mif: (TS22, RNA in situ) PMID:14681479
- Pgam2: (TS22, RNA in situ) PMID:14681479
- Itga6: (TS20, RNA in situ) PMID:8573717; (TS21, RNA in situ) PMID:9019241; 3 more
- Igf2: (TS22, RNA in situ) PMID:14681479
- Vbp1: (TS23, RNA in situ) PMID:9931330
- Crebbp: (TS20, immunohistochemistry) PMID:19272189; (TS19, immunohistochemistry) PMID:19272189
- Insr: (TS20, RT-PCR) PMID:30909860; (TS19, RT-PCR) PMID:30909860; 1 more
- Fstl1: (TS20, RNA in situ) PMID:17129766
- Hs6st1: (TS22, RNA in situ) PMID:14681479
- Acta1: (TS20, RT-PCR) PMID:23369715; (TS22, immunohistochemistry) PMID:21749862; 2 more
- Ddx3x: (TS22, RNA in situ) PMID:14681479
- Pygm: (TS23, RNA in situ) PMID:21267068
- Melk: (TS22, RNA in situ) PMID:14681479
- Lhx9: (TS22, RNA in situ) PMID:14681479; (TS22, RNA in situ) PMID:17953485; 1 more
- Ppargc1a: (TS21, RT-PCR) PMID:34029594; (TS25, RT-PCR) PMID:34029594; 5 more
- Pbk: (TS22, RNA in situ) PMID:14681479
- Twf1: (TS22, RNA in situ) PMID:14681479
- Kcne3 (potassium voltage-gated channel, Isk-related subfamily, gene 3): (TS22, RNA in situ) PMID:11557234; (TS25, RT-PCR) PMID:16985003; 2 more
- Wnk1: (TS22, RNA in situ) PMID:14681479
- Smoc1: (TS23, RNA in situ) PMID:21267068
- Atp1b1: (TS22, RNA in situ) PMID:14681479
- Ckb: (TS22, RT-PCR) PMID:16894625
- Kcne4: (TS27, RT-PCR) PMID:16985003; (TS25, RT-PCR) PMID:16985003; 1 more
- Sema7a: (TS22, RNA in situ) PMID:14681479
- Cyp2c70 (cytochrome P450, family 2, subfamily c, polypeptide 70): (TS23, RNA in situ) PMID:21267068
- Brwd1: (TS22, RNA in situ) PMID:12466854; (TS22, RNA in situ) PMID:14681479; 1 more
- Nars1 (asparaginyl-tRNA synthetase 1): (TS22, RNA in situ) PMID:14681479
- Dbt: (TS22, RNA in situ) PMID:14681479
- Myom2: (TS24, RT-PCR) PMID:18177667; (TS28, RT-PCR) PMID:18177667; 1 more
- Nasp: (TS21, RT-PCR) PMID:26586428
- Hoxa2: (TS22, RNA in situ) PMID:14681479
- Perp: (TS23, RNA in situ) PMID:21267068
- Art4: (TS22, RNA in situ) PMID:14681479; (TS23, RNA in situ) PMID:21267068
- Chkb: (TS22, RNA in situ) PMID:14681479
- Prc1: (TS22, RNA in situ) PMID:14681479
- Kpna4: (TS22, RNA in situ) PMID:14681479
- Mir499: (TS28, northern) PMID:20154144
- Nfia: (TS22, RNA in situ) PMID:14681479
- Flnc: (TS20, RNA in situ) PMID:10679933
- Kcne2: (TS22, RNA in situ) PMID:14681479
- Tmem125: (TS23, RNA in situ) PMID:21267068
- Negr1 (neuronal growth regulator 1): (TS22, RNA in situ) PMID:14681479
- Uqcrfs1: (TS22, RNA in situ) PMID:14681479
- Tkt: (TS22, RNA in situ) PMID:14681479
- Syt7: (TS22, RNA in situ) PMID:14681479
- Cryaa: (TS22, RNA in situ) PMID:12466854
- Abcg1: (TS22, RNA in situ) PMID:14681479
- Crip2: (TS23, RNA in situ) PMID:21267068; (TS21, RNA in situ) PMID:12128222; 3 more
- Slc25a3: (TS22, RNA in situ) PMID:14681479
- Tmprss15: (TS22, RNA in situ) PMID:12466854
- Fech: (TS22, RNA in situ) PMID:14681479
- Ube2g2: (TS22, RNA in situ) PMID:14681479
- Ivd: (TS22, RNA in situ) PMID:14681479
- Hk2 (hexokinase 2): (TS22, RNA in situ) PMID:14681479
- Gm16434: (TS23, RNA in situ) PMID:21267068
- Ca12: (TS21, immunohistochemistry) PMID:16719910; (TS20, immunohistochemistry) PMID:16719910; 2 more
- Irx2: (TS22, RNA in situ) PMID:14681479
- Adipor2: (TS28, knock-in reporter)
- Sod2: (TS22, RNA in situ) PMID:14681479; (TS23, RNA in situ) PMID:21267068
- Cnot8: (TS19, RT-PCR) PMID:31366290
- Polr1b: (TS22, RNA in situ) PMID:14681479
- Cacna2d1: (TS28, RT-PCR) PMID:16985003; (TS25, RT-PCR) PMID:16985003; 1 more
- Sema5a: (TS22, RNA in situ) PMID:14681479
- Casp3: (TS24, immunohistochemistry) PMID:24425002
- Pink1: (TS22, RNA in situ) PMID:14681479
- Vezf1: (TS21, RNA in situ) PMID:9986727
- Arglu1: (TS28, RT-PCR) PMID:30698747
- Atp5mc2: (TS22, RNA in situ) PMID:14681479
- Cxcl12: (TS20, RNA in situ) PMID:10479460; (TS22, RNA in situ) PMID:14681479
- Ghitm: (TS22, RNA in situ) PMID:14681479
- Gdf5: (TS21, RNA in situ) PMID:14613311
- Ifit1: (TS22, RNA in situ) PMID:14681479
- Fam76b: (TS23, RNA in situ) PMID:21267068
- Slc6a1: (TS22, RNA in situ) PMID:14681479; (TS22, RNA in situ) PMID:17953485
- Axin1: (TS21, RT-PCR) PMID:26586428
- Notch1: (TS20, RNA in situ) PMID:12244553
- Nudt21: (TS22, RNA in situ) PMID:14681479
- Ntan1: (TS22, RNA in situ) PMID:14681479
- Skint4: (TS23, RNA in situ) PMID:21267068
- Musk: (TS23, RNA in situ) PMID:21267068
- Pde4a: (TS22, RNA in situ) PMID:14681479
- Pnpo: (TS22, RNA in situ) PMID:14681479
- Trhr: (TS22, RNA in situ) PMID:14681479
- Ntrk3: (TS27, immunohistochemistry) PMID:8841198; (TS22, RNA in situ) PMID:14681479
- Gabpa: (TS22, RNA in situ) PMID:14681479; (TS22, RNA in situ) PMID:12466854
- H2bc4: (TS22, RNA in situ) PMID:14681479
- Ppm1g: (TS28, knock-in reporter)
- Cpe: (TS22, RNA in situ) PMID:14681479
- Kcnab1: (TS27, RT-PCR) PMID:16985003; (TS28, RT-PCR) PMID:16985003; 1 more
- Trappc10: (TS22, RNA in situ) PMID:14681479
- Psmg1: (TS22, RNA in situ) PMID:12466854
- Ncs1: (TS28, western) PMID:21737792
- Klf2: (TS19, RT-PCR) PMID:36620995
- Fgfr2: (TS22, RNA in situ) PMID:14681479
- Adap2 (ArfGAP with dual PH domains 2): (TS23, RNA in situ) PMID:24711647
- Suclg2: (TS22, RNA in situ) PMID:14681479
- Stk33: (TS23, immunohistochemistry) PMID:16176263
- Camk2a: (TS23, RNA in situ) PMID:21267068
- Slc36a2: (TS22, RNA in situ) PMID:14681479
- Slc25a13: (TS23, RNA in situ) PMID:21267068
- Csmd3: (TS23, RNA in situ) PMID:21267068
- Naa80: (TS23, RNA in situ) PMID:21267068
- Pole4 (polymerase (DNA-directed), epsilon 4 (p12 subunit)): (TS22, RNA in situ) PMID:14681479
- Prpf40a: (TS22, RNA in situ) PMID:14681479
- Me1: (TS22, RNA in situ) PMID:14681479
- Clca3a2: (TS23, RNA in situ) PMID:21267068
- Card6: (TS23, RNA in situ) PMID:21267068
- Btf3l4: (TS22, RNA in situ) PMID:14681479
- Akap8: (TS22, RNA in situ) PMID:14681479
- Apoe: (TS22, RNA in situ) PMID:14681479
- Ephx2: (TS22, RNA in situ) PMID:14681479
- Gask1b: (TS23, RNA in situ) PMID:21267068; (TS22, RNA in situ) PMID:18956345
- Sod1: (TS22, RNA in situ) PMID:14681479
- Tnfrsf12a: (TS20, RNA in situ) PMID:19349318; (TS23, RNA in situ) PMID:21267068
- Rnps1: (TS21, RT-PCR) PMID:26586428
- C1qtnf1: (TS23, RNA in situ) PMID:21267068
- Wnt11: (TS20, RT-PCR) PMID:34861058; (TS26, RT-PCR) PMID:34861058; 5 more
- Impa2: (TS22, RNA in situ) PMID:14681479
- Zfp106: (TS28, RT-PCR) PMID:27418600
- Dnajb9: (TS22, RNA in situ) PMID:14681479
- Kitl: (TS22, RNA in situ) PMID:14681479
- Sox5: (TS22, RNA in situ) PMID:14681479
- Clcn1: (TS28, RT-PCR) PMID:16985003; (TS27, RT-PCR) PMID:16985003; 1 more
- Aldh1a2: (TS22, RNA in situ) PMID:14681479
- Prkaa2: (TS23, RNA in situ) PMID:21267068
- Vim: (TS28, western) PMID:28196902; (TS22, immunohistochemistry) PMID:28196902; 3 more
- Cfap298: (TS22, RNA in situ) PMID:12466854
- Lrp5: (TS22, RNA in situ) PMID:14681479; (TS22, RNA in situ) PMID:17953485
- Son: (TS22, RNA in situ) PMID:14681479; (TS22, RNA in situ) PMID:12466854
- Smyd5: (TS22, RT-PCR) PMID:20305823; (TS28, RT-PCR) PMID:20305823; 4 more
- Gata6: (TS26, RNase protection) PMID:10608869; (TS28, RNase protection) PMID:10608869; 6 more
- Pisd: (TS22, RNA in situ) PMID:14681479
- Pfkl: (TS22, RNA in situ) PMID:12466854; (TS22, RNA in situ) PMID:14681479
- Dsp (desmoplakin): (TS23, RNA in situ) PMID:21267068
- Eva1c: (TS22, RNA in situ) PMID:12466854; (TS22, RNA in situ) PMID:14681479
- Ube2k: (TS22, RNA in situ) PMID:14681479
- Cgref1: (TS23, RNA in situ) PMID:21267068
- Sat1: (TS22, RNA in situ) PMID:14681479
- Pwp2: (TS22, RNA in situ) PMID:12466854
- Akr1a1: (TS22, RNA in situ) PMID:14681479
- Fgfr4: (TS22, RNA in situ) PMID:14681479
- Dstn: (TS23, RNA in situ) PMID:21267068
- Traf4: (TS22, RNA in situ) PMID:14681479
- Gria1: (TS22, RNA in situ) PMID:17953485; (TS22, RNA in situ) PMID:14681479
- Pus7l: (TS23, RNA in situ) PMID:21267068
- Katnb1: (TS19, knock-in reporter) PMID:28791777
- Plxna3: (TS22, RNA in situ) PMID:14681479
- Pilra: (TS23, RNA in situ) PMID:21267068
- Mdh2: (TS22, RNA in situ) PMID:14681479
- Atp5mc3: (TS22, RNA in situ) PMID:14681479
- Lypd9: (TS23, RNA in situ) PMID:21267068
- H3f3a: (TS28, knock-in reporter) PMID:10556297
- Lig1: (TS22, RNA in situ) PMID:14681479
- Lrrc10: (TS23, RNA in situ) PMID:21267068
- Hsd11b1: (TS22, RNA in situ) PMID:14681479
- Dysf (dysferlin): (TS27, RT-PCR) PMID:23715556; (TS28, RT-PCR) PMID:23715556
- Pkm: (TS22, RNA in situ) PMID:14681479
- Tgfbr1: (TS28, knock-in reporter); (TS22, RNA in situ) PMID:14681479
- Garem1 (GRB2 associated regulator of MAPK1 subtype 1): (TS23, RNA in situ) PMID:21267068
- Hmgb2: (TS23, RNA in situ) PMID:21267068
- Apba2: (TS22, RNA in situ) PMID:14681479
- Immt (inner membrane protein, mitochondrial): (TS21, RT-PCR) PMID:26586428
- Aadac: (TS22, RNA in situ) PMID:14681479
- Etv6: (TS22, RNA in situ) PMID:14681479
- Marcksl1: (TS22, RNA in situ) PMID:14681479
- Mef2a: (TS21, RT-PCR) PMID:26586428
- Irx4: (TS23, RNA in situ) PMID:21267068
- Meis2: (TS22, RNA in situ) PMID:14681479
- Scaf11: (TS23, RNA in situ) PMID:21267068
- Rfx7: (TS22, RNA in situ) PMID:14681479
- Nkain4: (TS22, RNA in situ) PMID:14681479
- Ndufs4: (TS22, RNA in situ) PMID:14681479
- Reln: (TS22, RNA in situ) PMID:14681479
- Mb: (TS20, RNA in situ) PMID:16899760; (TS21, RT-PCR) PMID:26586428; 1 more
- Slc22a15: (TS22, RNA in situ) PMID:14681479
- Flot1: (TS22, RNA in situ) PMID:14681479
- H19: (TS27, RT-PCR) PMID:31678627; (TS26, RT-PCR) PMID:31678627; 4 more
- Ap2m1: (TS22, RNA in situ) PMID:14681479
- Pitx2: (TS22, RNA in situ) PMID:14681479
- Fzd6: (TS22, RNA in situ) PMID:14681479
- Macroh2a1: (TS22, RNA in situ) PMID:14681479
- Ano1: (TS22, RNA in situ) PMID:14681479
